microRNA set: NONMMUG011945
Species: Mus musculus
Database: miEAA, NPInter mature

microRNAs (2):
- mmu-miR-335-5p
- mmu-miR-668-3p
